GO term: 5-methyltetrahydropteroyltriglutamate-homocysteine S-methyltransferase activity
Species: Candida albicans SC5314
Database: Gene Ontology annotations
Description: Catalysis of the reaction: 5-methyltetrahydropteroyltri-L-glutamate + L-homocysteine = L-methionine + tetrahydropteroyltri-L-glutamate.
Identifier: GO:0003871
Synonyms: cobalamin-independent methionine synthase activity
Parent terms: is a S-methyltransferase activity
Aspect: molecular function
Evidence codes: IDA direct assay; IGI genetic interaction; ISS sequence or structural similarity

Genes annotated directly (1):
- MET6 (5-methyltetrahydropteroyltriglutamate-homocysteine S-methyltransferase): enables, IGI with SGD:S000000893 PMID:16083849; IDA PMID:19324024; IDA PMID:16083849; ISS PMID:10872511
